Organism: Homo sapiens
Source: Human Reference Atlas ASCT+B tables
Organ: placenta full term
References: doi:10.3390/cells1041061; doi:10.1016/j.jcyt.2017.03.001; doi:10.1186/s13287-017-0757-1; doi:10.1095/biolreprod51.4.739; doi:10.1095/biolreprod.108.075226

Gene markers (5):
CD44, ENG, NCAM1, NT5E, THY1

Cell type: chorionic mesenchymal stromal cell, placenta full term
Located in: chorionic mesoderm (from chorion)
